Organism: Gallus gallus
Source: Gene Ontology annotations
Aspect: biological process
Evidence codes: IEA electronic annotation

Genes annotated directly: involved in, IEA (10):
CEP55, CHRD, COLEC10, CTNNB1, FOXE1, NOG, RIC1, SH3PXD2B, TGFB2, ZIC3

Further genes annotated to more specific terms (12):
- FGFR2 (fibroblast growth factor receptor 2)
- FREM1 (FRAS1 related extracellular matrix 1)
- HOXA1 (homeobox A1)
- IRX5 (iroquois homeobox 5)
- LHX1 (LIM homeobox 1)
- MTHFD1L (methylenetetrahydrofolate dehydrogenase (NADP+ dependent) 1 like)
- NIPBL (NIPBL cohesin loading factor)
- NIPBLZ (NIPBL cohesin loading factor Z)
- PDGFRA (platelet-derived growth factor receptor, alpha polypeptide)
- RAB23 (RAB23, member RAS oncogene family)
- TWIST1 (twist family bHLH transcription factor 1)
- WNT11 (Wnt family member 11)

GO term: cranial skeletal system development
The process whose specific outcome is the progression of a cranial skeletal system over time, from its formation to the mature structure. The cranial skeletal system is the skeletal subdivision of the head, and includes the skull (cranium plus mandible), pharyngeal and/or hyoid apparatus.
Identifier: GO:1904888
Parent terms: is a animal gross anatomical part developmental process
Child terms with annotated genes: embryonic cranial skeleton morphogenesis (10); craniofacial suture morphogenesis (3)
